Organism: Homo sapiens
Source: Enrichr library Elsevier Pathway Collection
Set type: genes taking part in a curated pathway
Resource: http://www.transgene.ru/disease-pathways/

Genes (25):
HCRTR2, IL2, CRH, TPH1, CRHR1, IL6, PTGDS, HTR7, SLC6A11, SST, TACR1, ADORA2A, CSN1S1, IL1B, GHRH, SLC6A4, HTR2C, OXT, COMT, MAOA, BDNF, HCRT, TNF, TAC1, ACHE

Set: Proteins Involved in Sleep Disorders
